microRNA set: ligand-gated monoatomic ion channel activity (GO:0015276)
Species: Homo sapiens
Database: miEAA, GO Annotations indirect mature

microRNAs (149):
hsa-miR-100-3p, hsa-miR-103a-3p, hsa-miR-107, hsa-miR-10a-5p, hsa-miR-1182, hsa-miR-1208, hsa-miR-1224-3p, hsa-miR-1228-3p, hsa-miR-124-3p, hsa-miR-1251-3p, hsa-miR-1252-5p, hsa-miR-125b-5p, hsa-miR-1260a, hsa-miR-1260b, hsa-miR-1271-5p, hsa-miR-129-5p, hsa-miR-1291, hsa-miR-1303, hsa-miR-1304-3p, hsa-miR-132-3p, hsa-miR-181b-2-3p, hsa-miR-181b-3p, hsa-miR-182-5p, hsa-miR-183-3p, hsa-miR-188-3p,
hsa-miR-1910-3p, hsa-miR-203a-3p, hsa-miR-203b-3p, hsa-miR-2116-3p, hsa-miR-2355-3p, hsa-miR-2682-5p, hsa-miR-26a-1-3p, hsa-miR-26a-2-3p, hsa-miR-26b-5p, hsa-miR-302c-5p, hsa-miR-30c-1-3p, hsa-miR-30c-2-3p, hsa-miR-31-3p, hsa-miR-3121-3p, hsa-miR-3138, hsa-miR-3140-5p, hsa-miR-3148, hsa-miR-3149, hsa-miR-3155a, hsa-miR-3155b, hsa-miR-3156-3p, hsa-miR-3185, hsa-miR-3191-5p, hsa-miR-3192-5p, hsa-miR-324-5p,
hsa-miR-326, hsa-miR-330-5p, hsa-miR-335-5p, hsa-miR-34b-5p, hsa-miR-3611, hsa-miR-3622a-5p, hsa-miR-3646, hsa-miR-3663-5p, hsa-miR-3672, hsa-miR-3689d, hsa-miR-371a-5p, hsa-miR-371b-5p, hsa-miR-372-5p, hsa-miR-373-5p, hsa-miR-411-5p, hsa-miR-4269, hsa-miR-4292, hsa-miR-4307, hsa-miR-4329, hsa-miR-4420, hsa-miR-4423-3p, hsa-miR-4423-5p, hsa-miR-4438, hsa-miR-4446-5p, hsa-miR-4452,
hsa-miR-4482-3p, hsa-miR-4487, hsa-miR-449c-5p, hsa-miR-4520-3p, hsa-miR-4524a-3p, hsa-miR-4524b-3p, hsa-miR-4633-3p, hsa-miR-4659a-3p, hsa-miR-4659b-3p, hsa-miR-4680-5p, hsa-miR-4701-5p, hsa-miR-4735-5p, hsa-miR-4775, hsa-miR-4778-3p, hsa-miR-4781-3p, hsa-miR-4790-3p, hsa-miR-4794, hsa-miR-484, hsa-miR-5003-3p, hsa-miR-514b-5p, hsa-miR-516b-5p, hsa-miR-518c-5p, hsa-miR-552-5p, hsa-miR-5582-3p, hsa-miR-5586-3p,
hsa-miR-590-3p, hsa-miR-593-3p, hsa-miR-6124, hsa-miR-6131, hsa-miR-6134, hsa-miR-615-3p, hsa-miR-616-5p, hsa-miR-6500-5p, hsa-miR-6501-5p, hsa-miR-6511a-5p, hsa-miR-653-3p, hsa-miR-664a-5p, hsa-miR-6715b-5p, hsa-miR-6731-3p, hsa-miR-6731-5p, hsa-miR-6749-3p, hsa-miR-676-3p, hsa-miR-6760-3p, hsa-miR-6764-3p, hsa-miR-6765-3p, hsa-miR-6775-3p, hsa-miR-6788-5p, hsa-miR-6791-5p, hsa-miR-6808-5p, hsa-miR-6824-3p,
hsa-miR-6843-3p, hsa-miR-6848-3p, hsa-miR-6851-5p, hsa-miR-6864-3p, hsa-miR-6873-5p, hsa-miR-6874-5p, hsa-miR-6875-3p, hsa-miR-6878-5p, hsa-miR-6893-5p, hsa-miR-7150, hsa-miR-7151-3p, hsa-miR-7158-3p, hsa-miR-7159-3p, hsa-miR-744-3p, hsa-miR-7847-3p, hsa-miR-8068, hsa-miR-8071, hsa-miR-8085, hsa-miR-873-3p, hsa-miR-877-3p, hsa-miR-885-3p, hsa-miR-940, hsa-miR-96-5p, hsa-miR-98-5p
